Organism: Arabidopsis thaliana
Source: Plant Cistrome DAP-seq (O'Malley et al. 2016) (part 1 of 2)
Assay: DAP-seq on PCR-amplified, unmethylated leaf genomic DNA
Peaks: 14132
Target rule: peak summit from 1,000 bp upstream to 200 bp downstream of the gene start

Genes with a peak near their start (5091):
3BETAHSD/D1, A/N-InvB, AAC2, AACT1, AAE12, AAE16, AAE17, AAP3, AAP7, AARE, AATP1, ABA2, ABA4, ABCA7, ABCB11, ABCB12, ABCB15, ABCB28, ABCB6, ABCC3, ABCC4, ABCD1, ABCG10, ABCG14, ABCG18,
ABCG21, ABCG22, ABCG23, ABCG25, ABCG3, ABCG9, ABCI14, ABI1, ABI2, ABI3, ABO5, ACA1, ACA10, ACA11, ACA2, ACBP1, ACBP2, ACDO1, ACHT5, ACI1, ACL, ACO1, ACR11, ACR8, ACS,
ACS7, ACT9, ACX5, ADCL, ADF10, ADF5, ADK2, ADNT1, ADR1-L2, ADS1, AFB4, AFH1, AFH14, AG, AGC1.7, AGC2-1, AGD13, AGD2, AGD6, AGD8, AGD9, AGF2, AGL103, AGL15, AGL18,
AGL24, AGL28, AGL33, AGL56, AGL61, AGL62, AGL65, AGL66, AGL71, AGO10, AGO3, AGP12, AGP2, AGP24, AGP31, AGP9, AHL18, AHP3, AILP1, AIP2, AIRP1, AIRP2, AKR4C8, AL2, AL7,
ALDH10A8, ALDH2B4, ALDH3H1, ALE1, ALIS1, ALL1, ALMT9, ALN, ALPHA-SNAP1, AMT1;3, AMT2, AMY3, ANL2, ANNAT3, ANNAT4, ANX1, ANX2, AO, AOX2, AP2, AP3, AP4.3A, APC2, APK3, APL4,
APO1, APO4, APRL7, APS2, APT4, APX2, AR401, ARA-2, ARABIDILLO-2, ARD1, AREB3, ARF17, ARF3, ARF4, ARFB1A, ARI10, ARI15, ARI9, ARIA, ARK3, ARL2, ARLA1C, ARO1, ARO4, ARP1,
ARR11, ARR15, ARR7, ARR9, AS1, ASD2, ASG8, ASHH1, ASN2, ASP1, AT-HF, AT-HSFB2B, AT-P4H-1, AT1G01080, AT1G01305, AT1G01320, AT1G01390, AT1G01540, AT1G01830, AT1G01840, AT1G02020, AT1G02040, AT1G02070, AT1G02074, AT1G02150,
AT1G02260, AT1G02320, AT1G02360, AT1G02391, AT1G02470, AT1G02610, AT1G02740, AT1G03040, AT1G03050, AT1G03280, AT1G03365, AT1G03370, AT1G03620, AT1G03650, AT1G03660, AT1G03720, AT1G03730, AT1G04000, AT1G04090, AT1G04330, AT1G04430, AT1G04555, AT1G04645, AT1G04684, AT1G04990,
AT1G05060, AT1G05280, AT1G05310, AT1G05320, AT1G05450, AT1G05520, AT1G05577, AT1G05675, AT1G05710, AT1G05740, AT1G05805, AT1G06020, AT1G06137, AT1G06210, AT1G06340, AT1G06360, AT1G06440, AT1G06450, AT1G06475, AT1G06550, AT1G06560, AT1G06710, AT1G06830, AT1G06840, AT1G06890,
AT1G07030, AT1G07120, AT1G07160, AT1G07170, AT1G07210, AT1G07280, AT1G07300, AT1G07480, AT1G07520, AT1G07650, AT1G07690, AT1G07700, AT1G07710, AT1G07850, AT1G07870, AT1G08050, AT1G08165, AT1G08315, AT1G08670, AT1G08890, AT1G08910, AT1G08940, AT1G09040, AT1G09250, AT1G09320,
AT1G09400, AT1G09410, AT1G09421, AT1G09460, AT1G09470, AT1G09480, AT1G09550, AT1G09575, AT1G09645, AT1G09710, AT1G09812, AT1G09880, AT1G09980, AT1G10040, AT1G10050, AT1G10095, AT1G10120, AT1G10610, AT1G10750, AT1G11030, AT1G11120, AT1G11160, AT1G11170, AT1G11175, AT1G11185,
AT1G11210, AT1G11370, AT1G11380, AT1G11550, AT1G11660, AT1G11820, AT1G11940, AT1G11960, AT1G11970, AT1G12080, AT1G12190, AT1G12380, AT1G12423, AT1G12451, AT1G12460, AT1G12600, AT1G12760, AT1G12800, AT1G12805, AT1G12810, AT1G13000, AT1G13010, AT1G13040, AT1G13195, AT1G13200,
AT1G13230, AT1G13360, AT1G13380, AT1G13390, AT1G13480, AT1G13485, AT1G13570, AT1G13605, AT1G13607, AT1G13670, AT1G13920, AT1G13930, AT1G13940, AT1G14010, AT1G14020, AT1G14040, AT1G14180, AT1G14340, AT1G14460, AT1G14480, AT1G14518, AT1G14580, AT1G14590, AT1G14686, AT1G14710,
AT1G14755, AT1G14770, AT1G14820, AT1G14910, AT1G14990, AT1G15060, AT1G15090, AT1G15240, AT1G15270, AT1G15280, AT1G15330, AT1G15420, AT1G15430, AT1G15450, AT1G15490, AT1G15670, AT1G15730, AT1G15740, AT1G15757, AT1G15790, AT1G15970, AT1G16022, AT1G16210, AT1G16220, AT1G16310,
AT1G16500, AT1G16515, AT1G16520, AT1G16630, AT1G16635, AT1G16640, AT1G16650, AT1G16670, AT1G16680, AT1G16870, AT1G16930, AT1G17340, AT1G17510, AT1G17600, AT1G17610, AT1G17930, AT1G18090, AT1G18210, AT1G18270, AT1G18280, AT1G18460, AT1G18470, AT1G18530, AT1G18610, AT1G18720,
AT1G18745, AT1G18770, AT1G18773, AT1G18810, AT1G18871, AT1G19000, AT1G19010, AT1G19115, AT1G19160, AT1G19170, AT1G19320, AT1G19330, AT1G19340, AT1G19370, AT1G19430, AT1G19530, AT1G19600, AT1G19930, AT1G19970, AT1G20135, AT1G20170, AT1G20180, AT1G20210, AT1G20360, AT1G20500,
AT1G20530, AT1G20550, AT1G20735, AT1G20800, AT1G20810, AT1G20823, AT1G20910, AT1G20970, AT1G21010, AT1G21090, AT1G21140, AT1G21327, AT1G21350, AT1G21500, AT1G21520, AT1G21660, AT1G21740, AT1G21800, AT1G21835, AT1G22060, AT1G22065, AT1G22110, AT1G22160, AT1G22170, AT1G22230,
AT1G22420, AT1G22440, AT1G22610, AT1G22882, AT1G22890, AT1G22970, AT1G23070, AT1G23130, AT1G23149, AT1G23150, AT1G23201, AT1G23270, AT1G23340, AT1G23440, AT1G23700, AT1G23940, AT1G24030, AT1G24130, AT1G24210, AT1G24300, AT1G24320, AT1G24330, AT1G24388, AT1G24420, AT1G24570,
AT1G24577, AT1G24620, AT1G24735, AT1G25230, AT1G25320, AT1G25500, AT1G25570, AT1G26180, AT1G26190, AT1G26235, AT1G26380, AT1G26540, AT1G26550, AT1G26558, AT1G26610, AT1G26680, AT1G26790, AT1G26930, AT1G27050, AT1G27170, AT1G27200, AT1G27220, AT1G27240, AT1G27250, AT1G27385,
AT1G27430, AT1G27690, AT1G27752, AT1G27900, AT1G28007, AT1G28030, AT1G28040, AT1G28060, AT1G28080, AT1G28090, AT1G28100, AT1G28160, AT1G28190, AT1G28260, AT1G28305, AT1G28395, AT1G28570, AT1G28630, AT1G28760, AT1G28930, AT1G28940, AT1G28950, AT1G29160, AT1G29290, AT1G29310,
AT1G29370, AT1G29380, AT1G29620, AT1G29785, AT1G29790, AT1G29810, AT1G29820, AT1G29850, AT1G29950, AT1G29951, AT1G29952, AT1G29965, AT1G30016, AT1G30250, AT1G30600, AT1G30660, AT1G30780, AT1G30930, AT1G30972, AT1G31040, AT1G31250, AT1G31270, AT1G31300, AT1G31310, AT1G31440,
AT1G31550, AT1G31660, AT1G31772, AT1G31940, AT1G32090, AT1G32140, AT1G32172, AT1G32280, AT1G32470, AT1G32780, AT1G32928, AT1G33340, AT1G33475, AT1G33480, AT1G33607, AT1G33680, AT1G33710, AT1G33760, AT1G33790, AT1G33830, AT1G33900, AT1G33950, AT1G34320, AT1G34420, AT1G34560,
AT1G34640, AT1G34750, AT1G35150, AT1G35350, AT1G35375, AT1G35537, AT1G36050, AT1G36070, AT1G36095, AT1G36230, AT1G36240, AT1G36350, AT1G36622, AT1G36920, AT1G36925, AT1G36942, AT1G36950, AT1G42980, AT1G43145, AT1G43680, AT1G43910, AT1G44020, AT1G44120, AT1G44542, AT1G44608,
AT1G44674, AT1G44740, AT1G44890, AT1G45010, AT1G45160, AT1G45165, AT1G45170, AT1G45180, AT1G45230, AT1G45332, AT1G45403, AT1G46840, AT1G47271, AT1G47317, AT1G47330, AT1G47370, AT1G47390, AT1G47395, AT1G47497, AT1G47740, AT1G48070, AT1G48080, AT1G48200, AT1G48210, AT1G48220,
AT1G48530, AT1G48540, AT1G48590, AT1G48610, AT1G48670, AT1G48730, AT1G48745, AT1G48830, AT1G48840, AT1G49170, AT1G49200, AT1G49230, AT1G49310, AT1G49360, AT1G49470, AT1G49475, AT1G49560, AT1G49610, AT1G49840, AT1G49990, AT1G50020, AT1G50080, AT1G50100, AT1G50110, AT1G50325,
AT1G50470, AT1G50570, AT1G50660, AT1G50730, AT1G50820, AT1G50830, AT1G50980, AT1G51130, AT1G51200, AT1G51300, AT1G51340, AT1G51355, AT1G51405, AT1G51480, AT1G51520, AT1G51530, AT1G51538, AT1G51645, AT1G51770, AT1G51805, AT1G51970, AT1G52060, AT1G52110, AT1G52140, AT1G52300,
AT1G52315, AT1G52320, AT1G52342, AT1G52350, AT1G52360, AT1G52565, AT1G52695, AT1G52700, AT1G52750, AT1G52820, AT1G53010, AT1G53023, AT1G53030, AT1G53035, AT1G53039, AT1G53040, AT1G53060, AT1G53163, AT1G53180, AT1G53360, AT1G53366, AT1G53370, AT1G53400, AT1G53430, AT1G53625,
AT1G53633, AT1G53635, AT1G53660, AT1G53705, AT1G53780, AT1G53785, AT1G53790, AT1G54020, AT1G54220, AT1G54230, AT1G54310, AT1G54460, AT1G54775, AT1G54820, AT1G54850, AT1G55170, AT1G55200, AT1G55210, AT1G55240, AT1G55265, AT1G55270, AT1G55360, AT1G55475, AT1G55525, AT1G55530,
AT1G55550, AT1G55590, AT1G55800, AT1G55840, AT1G55950, AT1G56230, AT1G56320, AT1G56415, AT1G56418, AT1G56553, AT1G56660, AT1G57540, AT1G57610, AT1G57710, AT1G57775, AT1G57790, AT1G58060, AT1G58070, AT1G58090, AT1G58110, AT1G58242, AT1G58400, AT1G58410, AT1G58590, AT1G58602,
AT1G59453, AT1G59550, AT1G59630, AT1G59790, AT1G60000, AT1G60010, AT1G60060, AT1G60160, AT1G60230, AT1G60783, AT1G60990, AT1G61080, AT1G61090, AT1G61095, AT1G61105, AT1G61170, AT1G61240, AT1G61350, AT1G61370, AT1G61400, AT1G61420, AT1G61575, AT1G61600, AT1G61730, AT1G61840,
AT1G61920, AT1G62030, AT1G62045, AT1G62060, AT1G62070, AT1G62085, AT1G62120, AT1G62220, AT1G62250, AT1G62305, AT1G62310, AT1G62350, AT1G62420, AT1G62690, AT1G62870, AT1G62880, AT1G63105, AT1G63410, AT1G63430, AT1G63480, AT1G63510, AT1G63520, AT1G63720, AT1G63730, AT1G63740,
AT1G63960, AT1G64050, AT1G64150, AT1G64180, AT1G64235, AT1G64290, AT1G64330, AT1G64355, AT1G64610, AT1G64625, AT1G64700, AT1G64760, AT1G64830, AT1G64840, AT1G64920, AT1G65032, AT1G65050, AT1G65160, AT1G65342, AT1G65710, AT1G65780, AT1G65810, AT1G65830, AT1G66173, AT1G66235,
AT1G66500, AT1G66610, AT1G66760, AT1G66855, AT1G66860, AT1G66900, AT1G67000, AT1G67150, AT1G67190, AT1G67310, AT1G67325, AT1G67330, AT1G67340, AT1G67350, AT1G67530, AT1G67623, AT1G67640, AT1G67720, AT1G67790, AT1G67800, AT1G68070, AT1G68160, AT1G68330, AT1G68340, AT1G68350,
AT1G68400, AT1G68430, AT1G68470, AT1G68568, AT1G68570, AT1G68585, AT1G68780, AT1G68920, AT1G68940, AT1G68945, AT1G69170, AT1G69250, AT1G69252, AT1G69290, AT1G69350, AT1G69420, AT1G69485, AT1G69520, AT1G69572, AT1G69580, AT1G69610, AT1G69790, AT1G69818, AT1G69825, AT1G69860,
AT1G69900, AT1G69910, AT1G69990, AT1G70000, AT1G70030, AT1G70040, AT1G70110, AT1G70120, AT1G70130, AT1G70150, AT1G70185, AT1G70250, AT1G70270, AT1G70280, AT1G70340, AT1G70470, AT1G70581, AT1G70630, AT1G70740, AT1G70944, AT1G70970, AT1G70985, AT1G70990, AT1G71015, AT1G71110,
AT1G71360, AT1G71420, AT1G71430, AT1G71460, AT1G71470, AT1G71480, AT1G71690, AT1G71695, AT1G71866, AT1G71870, AT1G72010, AT1G72140, AT1G72141, AT1G72175, AT1G72416, AT1G72490, AT1G72540, AT1G72570, AT1G72580, AT1G72600, AT1G72720, AT1G72790, AT1G72840, AT1G72860, AT1G72880,
AT1G72960, AT1G73066, AT1G73110, AT1G73120, AT1G73130, AT1G73325, AT1G73350, AT1G73380, AT1G73660, AT1G73760, AT1G73770, AT1G73875, AT1G73900, AT1G74010, AT1G74120, AT1G74410, AT1G74545, AT1G74630, AT1G74680, AT1G74790, AT1G75260, AT1G75295, AT1G75360, AT1G75490, AT1G75717,
AT1G75760, AT1G75800, AT1G75890, AT1G75970, AT1G75980, AT1G76110, AT1G76140, AT1G76190, AT1G76250, AT1G76290, AT1G76360, AT1G76380, AT1G76405, AT1G76580, AT1G76620, AT1G76660, AT1G76700, AT1G76800, AT1G76910, AT1G76954, AT1G76994, AT1G77020, AT1G77040, AT1G77060, AT1G77145,
AT1G77290, AT1G77400, AT1G77405, AT1G77460, AT1G77480, AT1G77655, AT1G77670, AT1G77750, AT1G77800, AT1G77810, AT1G77885, AT1G77890, AT1G77930, AT1G77940, AT1G78030, AT1G78110, AT1G78180, AT1G78210, AT1G78250, AT1G78480, AT1G78500, AT1G78520, AT1G78810, AT1G78820, AT1G78865,
AT1G78880, AT1G78882, AT1G78890, AT1G78940, AT1G79020, AT1G79030, AT1G79260, AT1G79420, AT1G79480, AT1G79520, AT1G79570, AT1G79640, AT1G79870, AT1G80000, AT1G80120, AT1G80133, AT1G80200, AT1G80220, AT1G80245, AT1G80325, AT1G80360, AT1G80510, AT1G80580, AT1G80630, AT1G80640,
AT1G80810, AT1G80831, AT1G80850, AT1G80870, AT1G80910, AT1G80930, AT1G80940, AT2G01010, AT2G01023, AT2G01210, AT2G01220, AT2G01275, AT2G01370, AT2G01410, AT2G01422, AT2G01580, AT2G01710, AT2G01913, AT2G01970, AT2G01990, AT2G02026, AT2G02030, AT2G02400, AT2G02880, AT2G03250,
AT2G03260, AT2G03270, AT2G03470, AT2G03500, AT2G03630, AT2G03740, AT2G03770, AT2G03780, AT2G03810, AT2G03933, AT2G03955, AT2G04037, AT2G04050, AT2G04070, AT2G04305, AT2G04495, AT2G04675, AT2G04750, AT2G04865, AT2G05050, AT2G05260, AT2G05270, AT2G05294, AT2G05360, AT2G05420,
AT2G05500, AT2G05510, AT2G05580, AT2G05645, AT2G05720, AT2G05760, AT2G06500, AT2G06562, AT2G07190, AT2G07200, AT2G07687, AT2G10537, AT2G10940, AT2G10975, AT2G11462, AT2G11620, AT2G12461, AT2G13450, AT2G13630, AT2G13900, AT2G14060, AT2G14270, AT2G14290, AT2G14690, AT2G14692,
AT2G14810, AT2G14830, AT2G15170, AT2G15240, AT2G15270, AT2G15320, AT2G15325, AT2G15440, AT2G15590, AT2G15730, AT2G15830, AT2G15900, AT2G16005, AT2G16019, AT2G16020, AT2G16200, AT2G16250, AT2G16630, AT2G16750, AT2G16880, AT2G16881, AT2G16980, AT2G16990, AT2G17036, AT2G17080,
AT2G17140, AT2G17320, AT2G17650, AT2G17723, AT2G17860, AT2G17880, AT2G17960, AT2G18070, AT2G18140, AT2G18162, AT2G18180, AT2G18193, AT2G18240, AT2G18400, AT2G18410, AT2G18530, AT2G18590, AT2G18630, AT2G18750, AT2G18770, AT2G18780, AT2G18830, AT2G18840, AT2G18876, AT2G18910,
AT2G18920, AT2G18930, AT2G19010, AT2G19210, AT2G19350, AT2G19360, AT2G19400, AT2G19420, AT2G19440, AT2G19540, AT2G19572, AT2G19582, AT2G19700, AT2G19710, AT2G19790, AT2G19850, AT2G20100, AT2G20170, AT2G20320, AT2G20550, AT2G20613, AT2G20625, AT2G20721, AT2G20722, AT2G20723,
AT2G20725, AT2G20740, AT2G20921, AT2G21080, AT2G21100, AT2G21130, AT2G21235, AT2G21560, AT2G21640, AT2G21670, AT2G21680, AT2G22050, AT2G22070, AT2G22145, AT2G22180, AT2G22345, AT2G22482, AT2G22520, AT2G22600, AT2G22660, AT2G22730, AT2G22795, AT2G22900, AT2G22941, AT2G23142,
AT2G23321, AT2G23360, AT2G23440, AT2G23520, AT2G23672, AT2G23680, AT2G23700, AT2G23780, AT2G23790, AT2G23890, AT2G24140, AT2G24230, AT2G24280, AT2G24285, AT2G24290, AT2G24330, AT2G24440, AT2G24513, AT2G24545, AT2G24615, AT2G24700, AT2G24755, AT2G24880, AT2G24950, AT2G25070,
AT2G25130, AT2G25220, AT2G25312, AT2G25320, AT2G25460, AT2G25480, AT2G25482, AT2G25565, AT2G25590, AT2G25650, AT2G25670, AT2G25690, AT2G25790, AT2G25830, AT2G25970, AT2G26030, AT2G26050, AT2G26160, AT2G26230, AT2G26267, AT2G26270, AT2G26380, AT2G26440, AT2G26511, AT2G27090,
AT2G27130, AT2G27140, AT2G27240, AT2G27402, AT2G27500, AT2G27520, AT2G27560, AT2G27650, AT2G27700, AT2G27710, AT2G27850, AT2G27940, AT2G28080, AT2G28140, AT2G28270, AT2G28310, AT2G28320, AT2G28400, AT2G28401, AT2G28410, AT2G28480, AT2G28580, AT2G28660, AT2G28671, AT2G28710,
AT2G28780, AT2G28870, AT2G29320, AT2G29790, AT2G29810, AT2G29995, AT2G30050, AT2G30090, AT2G30115, AT2G30160, AT2G30220, AT2G30350, AT2G30362, AT2G30450, AT2G30460, AT2G30540, AT2G30650, AT2G30690, AT2G30700, AT2G30710, AT2G30925, AT2G30930, AT2G30942, AT2G30960, AT2G30984,
AT2G31018, AT2G31210, AT2G31370, AT2G31390, AT2G31480, AT2G31490, AT2G31540, AT2G31800, AT2G31810, AT2G31820, AT2G31920, AT2G31930, AT2G31940, AT2G32000, AT2G32050, AT2G32110, AT2G32190, AT2G32210, AT2G32240, AT2G32275, AT2G32280, AT2G32295, AT2G32310, AT2G32315, AT2G32340,
AT2G32487, AT2G32520, AT2G32760, AT2G32785, AT2G32795, AT2G32820, AT2G32885, AT2G33180, AT2G33320, AT2G33360, AT2G33400, AT2G33435, AT2G33490, AT2G33509, AT2G33620, AT2G33830, AT2G33840, AT2G34080, AT2G34110, AT2G34140, AT2G34150, AT2G34186, AT2G34190, AT2G34200, AT2G34224,
AT2G34230, AT2G34240, AT2G34290, AT2G34400, AT2G34510, AT2G34540, AT2G34585, AT2G34670, AT2G34810, AT2G34950, AT2G35170, AT2G35540, AT2G35680, AT2G35730, AT2G35733, AT2G35736, AT2G35820, AT2G35880, AT2G36340, AT2G36410, AT2G36500, AT2G36520, AT2G36570, AT2G36710, AT2G36916,
AT2G36950, AT2G37030, AT2G37100, AT2G37150, AT2G37160, AT2G37200, AT2G37420, AT2G37440, AT2G37520, AT2G37530, AT2G37600, AT2G37610, AT2G37810, AT2G37820, AT2G37910, AT2G38090, AT2G38150, AT2G38240, AT2G38250, AT2G38370, AT2G38410, AT2G38420, AT2G38510, AT2G38680, AT2G38920,
AT2G38970, AT2G39280, AT2G39390, AT2G39400, AT2G39445, AT2G39710, AT2G39790, AT2G39795, AT2G39851, AT2G39855, AT2G39860, AT2G39950, AT2G39980, AT2G40081, AT2G40110, AT2G40120, AT2G40230, AT2G40233, AT2G40240, AT2G40290, AT2G40360, AT2G40390, AT2G40435, AT2G40440, AT2G40480,
AT2G40500, AT2G40520, AT2G40530, AT2G40580, AT2G40620, AT2G40630, AT2G40650, AT2G40815, AT2G40820, AT2G40910, AT2G41231, AT2G41250, AT2G41330, AT2G41451, AT2G41550, AT2G41800, AT2G41835, AT2G41905, AT2G41980, AT2G42030, AT2G42040, AT2G42080, AT2G42100, AT2G42320, AT2G42360,
AT2G42720, AT2G42970, AT2G42975, AT2G43090, AT2G43110, AT2G43120, AT2G43160, AT2G43230, AT2G43340, AT2G43440, AT2G43450, AT2G43730, AT2G43760, AT2G43795, AT2G43945, AT2G43990, AT2G44000, AT2G44010, AT2G44120, AT2G44130, AT2G44210, AT2G44220, AT2G44280, AT2G44360, AT2G44430,
AT2G44660, AT2G44670, AT2G44760, AT2G45300, AT2G45340, AT2G45434, AT2G45460, AT2G45540, AT2G45590, AT2G45670, AT2G45750, AT2G45820, AT2G46150, AT2G46200, AT2G46220, AT2G46308, AT2G46380, AT2G46455, AT2G46460, AT2G46494, AT2G46572, AT2G46580, AT2G46630, AT2G46787, AT2G46890,
AT2G46900, AT2G47150, AT2G47250, AT2G47390, AT2G47790, AT2G47960, AT2G48030, AT2G48080, AT3G01060, AT3G01310, AT3G01325, AT3G01450, AT3G01660, AT3G01690, AT3G01710, AT3G01720, AT3G01730, AT3G01750, AT3G01810, AT3G01960, AT3G02070, AT3G02120, AT3G02220, AT3G02290, AT3G02400,
AT3G02480, AT3G02490, AT3G02715, AT3G02770, AT3G02880, AT3G02910, AT3G03000, AT3G03150, AT3G03240, AT3G03270, AT3G03350, AT3G03440, AT3G03460, AT3G03550, AT3G03700, AT3G03726, AT3G03730, AT3G03770, AT3G03790, AT3G03828, AT3G03880, AT3G04040, AT3G04050, AT3G04170, AT3G04350,
AT3G04545, AT3G04590, AT3G04600, AT3G04700, AT3G04732, AT3G04960, AT3G05220, AT3G05250, AT3G05327, AT3G05540, AT3G05545, AT3G05570, AT3G05600, AT3G05640, AT3G05725, AT3G05936, AT3G05937, AT3G06019, AT3G06090, AT3G06142, AT3G06145, AT3G06150, AT3G06210, AT3G06330, AT3G06340,
AT3G06390, AT3G06435, AT3G06455, AT3G06590, AT3G06620, AT3G06760, AT3G06770, AT3G06778, AT3G06880, AT3G06890, AT3G07115, AT3G07120, AT3G07180, AT3G07290, AT3G07320, AT3G07450, AT3G07500, AT3G07540, AT3G07568, AT3G07690, AT3G07710, AT3G07720, AT3G07820, AT3G07870, AT3G07930,
AT3G08030, AT3G08610, AT3G08620, AT3G08650, AT3G08660, AT3G08762, AT3G08943, AT3G08947, AT3G09010, AT3G09160, AT3G09360, AT3G09380, AT3G09440, AT3G09505, AT3G09800, AT3G09970, AT3G09980, AT3G10015, AT3G10120, AT3G10330, AT3G10760, AT3G10790, AT3G10880, AT3G10930, AT3G11210,
AT3G11230, AT3G11390, AT3G11402, AT3G11405, AT3G11490, AT3G11600, AT3G11640, AT3G11680, AT3G11773, AT3G11830, AT3G11850, AT3G11860, AT3G11880, AT3G11930, AT3G12180, AT3G12190, AT3G12210, AT3G12730, AT3G12760, AT3G12840, AT3G12915, AT3G12950, AT3G13000, AT3G13180, AT3G13277,
AT3G13310, AT3G13480, AT3G13525, AT3G13560, AT3G13594, AT3G13630, AT3G13650, AT3G13680, AT3G13700, AT3G13760, AT3G13770, AT3G13820, AT3G13898, AT3G13900, AT3G13910, AT3G13930, AT3G13990, AT3G14170, AT3G14260, AT3G14360, AT3G14410, AT3G14430, AT3G14475, AT3G14480, AT3G14780,
AT3G14840, AT3G14860, AT3G15260, AT3G15300, AT3G15350, AT3G15357, AT3G15380, AT3G15395, AT3G15420, AT3G15430, AT3G15440, AT3G15450, AT3G15578, AT3G15690, AT3G15800, AT3G15870, AT3G15890, AT3G16020, AT3G16060, AT3G16070, AT3G16180, AT3G16210, AT3G16230, AT3G16280, AT3G16330,
AT3G16350, AT3G16530, AT3G16552, AT3G16555, AT3G16560, AT3G16565, AT3G16670, AT3G16800, AT3G16820, AT3G16880, AT3G16970, AT3G17120, AT3G17155, AT3G17190, AT3G17261, AT3G17270, AT3G17370, AT3G17380, AT3G17400, AT3G17410, AT3G17490, AT3G17800, AT3G18020, AT3G18420, AT3G18430,
AT3G18450, AT3G18470, AT3G18500, AT3G18640, AT3G18670, AT3G18680, AT3G18700, AT3G18773, AT3G18940, AT3G18950, AT3G19030, AT3G19035, AT3G19085, AT3G19100, AT3G19370, AT3G19440, AT3G19790, AT3G19800, AT3G20015, AT3G20180, AT3G20200, AT3G20362, AT3G20380, AT3G20490, AT3G20557,
AT3G20730, AT3G20760, AT3G20898, AT3G20920, AT3G20930, AT3G20966, AT3G21080, AT3G21140, AT3G21390, AT3G21410, AT3G21600, AT3G21610, AT3G21650, AT3G21710, AT3G21770, AT3G22022, AT3G22070, AT3G22072, AT3G22100, AT3G22142, AT3G22270, AT3G22436, AT3G22510, AT3G22520, AT3G22580,
AT3G22600, AT3G22620, AT3G22670, AT3G22710, AT3G22720, AT3G22723, AT3G22850, AT3G22940, AT3G22968, AT3G22970, AT3G23145, AT3G23170, AT3G23190, AT3G23200, AT3G23420, AT3G23910, AT3G23930, AT3G23955, AT3G23960, AT3G24110, AT3G24210, AT3G24250, AT3G24330, AT3G24420, AT3G24518,
AT3G24535, AT3G24610, AT3G24700, AT3G25030, AT3G25120, AT3G25130, AT3G25190, AT3G25200, AT3G25210, AT3G25233, AT3G25240, AT3G25590, AT3G25610, AT3G25660, AT3G25670, AT3G25727, AT3G25750, AT3G25790, AT3G26430, AT3G26440, AT3G26450, AT3G26460, AT3G26470, AT3G26511, AT3G26560,
AT3G26561, AT3G26612, AT3G26670, AT3G26747, AT3G26750, AT3G26760, AT3G26820, AT3G26860, AT3G26880, AT3G26935, AT3G27027, AT3G27040, AT3G27150, AT3G27230, AT3G27320, AT3G27325, AT3G27330, AT3G27340, AT3G27350, AT3G27390, AT3G27400, AT3G27416, AT3G27420, AT3G27555, AT3G27700,
AT3G27809, AT3G27835, AT3G27884, AT3G28155, AT3G28216, AT3G28220, AT3G28243, AT3G28250, AT3G28310, AT3G28330, AT3G28540, AT3G28580, AT3G28610, AT3G28620, AT3G28690, AT3G28760, AT3G28820, AT3G28850, AT3G28925, AT3G28960, AT3G29034, AT3G29130, AT3G29255, AT3G29280, AT3G29633,
AT3G29797, AT3G30230, AT3G30235, AT3G30345, AT3G30391, AT3G32036, AT3G32130, AT3G32160, AT3G41761, AT3G41979, AT3G42130, AT3G42155, AT3G42160, AT3G42830, AT3G42940, AT3G43150, AT3G43250, AT3G43402, AT3G43490, AT3G43610, AT3G43833, AT3G43900, AT3G44220, AT3G44280, AT3G44760,
AT3G44780, AT3G44820, AT3G44830, AT3G44955, AT3G44960, AT3G44970, AT3G45160, AT3G45230, AT3G45248, AT3G45275, AT3G45285, AT3G45390, AT3G45400, AT3G45430, AT3G45460, AT3G45555, AT3G45630, AT3G45810, AT3G46110, AT3G46190, AT3G46240, AT3G46300, AT3G46420, AT3G46570, AT3G46690,
AT3G46700, AT3G46720, AT3G46875, AT3G46880, AT3G46990, AT3G47120, AT3G47130, AT3G47150, AT3G47200, AT3G47400, AT3G47560, AT3G47570, AT3G47800, AT3G47910, AT3G48060, AT3G48131, AT3G48180, AT3G48200, AT3G48208, AT3G48230, AT3G48275, AT3G48390, AT3G48440, AT3G48480, AT3G48540,
AT3G48550, AT3G48570, AT3G48675, AT3G48840, AT3G48970, AT3G48980, AT3G49060, AT3G49115, AT3G49142, AT3G49150, AT3G49307, AT3G49650, AT3G49800, AT3G49820, AT3G49930, AT3G50020, AT3G50120, AT3G50180, AT3G50200, AT3G50230, AT3G50350, AT3G50505, AT3G50620, AT3G50650, AT3G50695,
AT3G50780, AT3G50800, AT3G50808, AT3G51075, AT3G51130, AT3G51150, AT3G51290, AT3G51330, AT3G51340, AT3G51620, AT3G51632, AT3G51710, AT3G51720, AT3G51750, AT3G51870, AT3G51930, AT3G51980, AT3G51990, AT3G52230, AT3G52260, AT3G52360, AT3G52480, AT3G52520, AT3G52580, AT3G52610,
AT3G52630, AT3G52740, AT3G52870, AT3G52900, AT3G53010, AT3G53070, AT3G53190, AT3G53820, AT3G53950, AT3G53965, AT3G53970, AT3G54040, AT3G54080, AT3G54120, AT3G54150, AT3G54160, AT3G54270, AT3G54290, AT3G54390, AT3G54400, AT3G54410, AT3G54500, AT3G54510, AT3G54550, AT3G54570,
AT3G54625, AT3G54680, AT3G54760, AT3G54780, AT3G54830, AT3G55080, AT3G55677, AT3G55720, AT3G55890, AT3G56370, AT3G56408, AT3G56430, AT3G56480, AT3G56520, AT3G56580, AT3G56760, AT3G56790, AT3G56810, AT3G57072, AT3G57120, AT3G57157, AT3G57160, AT3G57250, AT3G57400, AT3G57450,
AT3G57640, AT3G57710, AT3G57720, AT3G57830, AT3G57930, AT3G57940, AT3G58210, AT3G58310, AT3G58320, AT3G58630, AT3G58690, AT3G58760, AT3G58770, AT3G58800, AT3G58880, AT3G58890, AT3G59040, AT3G59070, AT3G59150, AT3G59210, AT3G59340, AT3G59350, AT3G59370, AT3G59440, AT3G59460,
AT3G59540, AT3G59570, AT3G59580, AT3G59590, AT3G59610, AT3G59620, AT3G59680, AT3G59740, AT3G59765, AT3G59926, AT3G60310, AT3G60320, AT3G60450, AT3G60590, AT3G61310, AT3G61390, AT3G61610, AT3G61670, AT3G61790, AT3G61820, AT3G61825, AT3G61900, AT3G61920, AT3G61950, AT3G62010,
AT3G62040, AT3G62050, AT3G62270, AT3G62400, AT3G62422, AT3G62460, AT3G62530, AT3G62820, AT3G62870, AT3G62900, AT3G62930, AT3G62970, AT3G63050, AT3G63070, AT3G63240, AT3G63450, AT3G66652, AT4G00130, AT4G00250, AT4G00270, AT4G00305, AT4G00320, AT4G00880, AT4G00890, AT4G00893,
AT4G00895, AT4G00905, AT4G00910, AT4G01130, AT4G01455, AT4G01460, AT4G01593, AT4G01600, AT4G01671, AT4G01960, AT4G02030, AT4G02180, AT4G02200, AT4G02425, AT4G02480, AT4G02620, AT4G02630, AT4G02660, AT4G02860, AT4G03010, AT4G03140, AT4G03260, AT4G03566, AT4G03635, AT4G04180,
AT4G04200, AT4G04315, AT4G04320, AT4G04340, AT4G04460, AT4G04601, AT4G04630, AT4G04650, AT4G04670, AT4G04953, AT4G04972, AT4G05018, AT4G05060, AT4G05170, AT4G05490, AT4G05497, AT4G05620, AT4G06490, AT4G06536, AT4G06676, AT4G07786, AT4G08035, AT4G08039, AT4G08160, AT4G08170,
AT4G08176, AT4G08460, AT4G08868, AT4G08967, AT4G08990, AT4G09090, AT4G09130, AT4G09160, AT4G09360, AT4G09462, AT4G09500, AT4G09640, AT4G09660, AT4G09880, AT4G09950, AT4G09965, AT4G09970, AT4G10260, AT4G10265, AT4G10390, AT4G10490, AT4G10507, AT4G10550, AT4G10630, AT4G10650,
AT4G10720, AT4G10740, AT4G10750, AT4G10890, AT4G11120, AT4G11211, AT4G11440, AT4G11450, AT4G11550, AT4G11670, AT4G11680, AT4G11690, AT4G11910, AT4G11950, AT4G12115, AT4G12140, AT4G12240, AT4G12405, AT4G12450, AT4G12580, AT4G12710, AT4G12790, AT4G12820, AT4G12825, AT4G12830,
AT4G12917, AT4G12950, AT4G13030, AT4G13261, AT4G13266, AT4G13505, AT4G13580, AT4G13590, AT4G13710, AT4G13720, AT4G13730, AT4G13918, AT4G13990, AT4G14020, AT4G14060, AT4G14090, AT4G14096, AT4G14165, AT4G14250, AT4G14290, AT4G14300, AT4G14301, AT4G14320, AT4G14330, AT4G14342,
AT4G14380, AT4G14746, AT4G14930, AT4G15061, AT4G15160, AT4G15242, AT4G15430, AT4G15640, AT4G15650, AT4G15660, AT4G15670, AT4G15680, AT4G15690, AT4G15700, AT4G15720, AT4G15990, AT4G16024, AT4G16050, AT4G16140, AT4G16141, AT4G16447, AT4G16451, AT4G16610, AT4G16695, AT4G16720

Regulon: OBP4 binding targets
Family: C2C2dof
Product: OBF binding protein 4
GEO sample: GSM1925196
